Term: vagina (part 2 of 3)
Species: Sus scrofa
Database: TISSUES (Jensen lab), experiments channel; confidence from 1 to 5
Description: A canal in a female mammal that leads from the uterus to the external orifice of the genital canal.
Identifier: BTO:0000243
Parent terms: is a internal female genital organ
Aspect: BrendaTissueOBO

Genes annotated directly: confidence 0, Array, continued:
TAF10, TAF11, TAF12, TAF13, TAF1A, TAF3, TAF5, TAF6L, TAF8, TAFA1, TAFA3, TAGLN3, TAMALIN, TAMM41, TANGO2, TAPT1, TARBP2, TARS1, TASOR2, TATDN1, TAX1BP3, TBATA, TBC1D1, TBC1D12, TBC1D14,
TBC1D15, TBC1D16, TBC1D17, TBC1D22A, TBC1D22B, TBC1D30, TBC1D32, TBC1D8, TBCB, TBCCD1, TBCE, TBX15, TBX19, TBX22, TBXAS1, TCAP, TCEAL1, TCEAL4, TCEANC2, TCF15, TCF23, TCF7L1, TCHP, TCTN2, TDRD1,
TDRD12, TDRKH, TEC, TEDC2, TEFM, TEKT3, TELO2, TENT4A, TENT5B, TESK2, TEX14, TEX2, TEX9, TFE3, TFEB, TFIP11, TFPI, TFPT, TFR2, TG, TGDS, TGFB3, TGM3, TGS1, THAP4,
THAP5, THAP7, THAP9, THBD, THEMIS2, THNSL1, THNSL2, THTPA, THYN1, TIAM1, TIMELESS, TIMM10B, TIMM29, TIMM8B, TINAGL1, TJAP1, TJP2, TKTL2, TLCD1, TLCD3B, TLE1, TLE2, TLK2, TLL1, TLL2,
TLNRD1, TLR5, TLR8, TLR9, TM4SF18, TMA16, TMCC2, TMED5, TMEM106A, TMEM107, TMEM108, TMEM109, TMEM114, TMEM116, TMEM117, TMEM120B, TMEM126B, TMEM129, TMEM131L, TMEM132B, TMEM132C, TMEM138, TMEM139, TMEM140, TMEM145,
TMEM150C, TMEM158, TMEM160, TMEM168, TMEM170B, TMEM176A, TMEM178A, TMEM192, TMEM198, TMEM200A, TMEM201, TMEM204, TMEM213, TMEM222, TMEM229B, TMEM230, TMEM234, TMEM239, TMEM243, TMEM25, TMEM255B, TMEM266, TMEM37, TMEM42, TMEM44,
TMEM45B, TMEM51, TMEM52, TMEM54, TMEM62, TMEM63A, TMEM74, TMEM79, TMEM8B, TMUB2, TNFRSF17, TNFRSF19, TNFRSF1A, TNIP1, TNK2, TNN, TNNC2, TNNI1, TNNT2, TNS2, TNXB, TOE1, TOMM20L, TOMM40, TOPORS,
TOR1AIP2, TOR2A, TOR4A, TP53BP2, TP53I13, TP53I3, TPBG, TPK1, TPM4, TPMT, TPRG1L, TPT1, TRABD, TRAF2, TRAF4, TRAF7, TRAFD1, TRAIP, TRAP1, TRAPPC11, TRAPPC12, TRAPPC13, TRAPPC14, TRAPPC2B, TRDN,
TREM1, TREM2, TREX2, TRIB1, TRIM13, TRIM14, TRIM15, TRIM21, TRIM25, TRIM26, TRIM3, TRIM35, TRIM4, TRIM41, TRIM45, TRIM59, TRIM62, TRIM66, TRIM68, TRIM7, TRIM72, TRIP4, TRIP6, TRMT10B, TRMT61B,
TRNT1, TRPC6, TRPM6, TRPM8, TRUB2, TSEN34, TSFM, TSGA10, TSPAN6, TSPO, TSPO2, TSR2, TSR3, TSSK4, TSTD1, TSTD2, TTBK2, TTC1, TTC21A, TTC21B, TTC24, TTC27, TTC29, TTC39C, TTC4,
TTC5, TTC7A, TTC8, TTC9, TTC9B, TTF1, TTF2, TTI2, TTLL4, TTR, TTYH2, TUBA8, TUBB1, TUBE1, TUBGCP2, TUBGCP3, TUBGCP4, TUBGCP5, TUBGCP6, TUFT1, TULP3, TUSC1, TXLNB, TXNDC17, TXNRD2,
TXNRD3, TYRO3, TYW1, TYW5, UACA, UBASH3B, UBE2B, UBE2G2, UBE2O, UBE2QL1, UBE2T, UBE2U, UBE2V1, UBE3A, UBN1, UBOX5, UBR7, UBTD1, UBXN10, UBXN2A, UBXN8, UCHL1, UCK1, UCP3, ULK2,
UNC119, UNC13B, UNC13D, UNC45A, UNC5A, UNC5D, UNC80, UNCX, UNG, UNKL, UPB1, UPF2, UPK1B, UPK2, UPK3BL2, UPP1, UPTI, URB2, URM1, UROD, USB1, USF2, USP11, USP12, USP13,
USP19, USP2, USP28, USP35, USP36, USP47, USP5, USP6NL, UTF1, UTP14A, UTP18, UTP20, UTP6, VAMP1, VAMP2, VANGL1, VARS2, VAT1L, VCF1, VCPIP1, VDAC1, VDR, VEGFC, VENTX, VIL1,
VILL, VIPAS39, VIPR1, VPS11, VPS16, VPS18, VPS26C, VPS37D, VPS52, VPS8, VRK2, VRK3, VTCN1, VTI1B, VWA1, VWA2, VWA5A, VWA5B2, VWF, WASF3, WASHC1, WDCP, WDR11, WDR25, WDR27,
WDR3, WDR37, WDR38, WDR45, WDR46, WDR49, WDR54, WDR62, WDR76, WDR77, WDR87, WDR90, WFDC3, WFDC5, WFIKKN2, WHAMM, WIPF3, WIPI2, WNK2, WNT1, WNT2, WNT2B, WNT4, WNT5B, WNT7A,
WNT9B, WRAP53, WRAP73, WRNIP1, WWC1, WWC2, XIRP2, XKR4, XPO4, XPR1, XRCC1, XRCC2, XRCC3, XRCC6, XRRA1, XYLB, XYLT1, YBX2, YDJC, YIF1B, YKT6, ZBBX, ZBTB1, ZBTB12, ZBTB16,
ZBTB2, ZBTB26, ZBTB37, ZBTB7B, ZC2HC1A, ZC3H12B, ZC3H12D, ZC3H4, ZC3H6, ZC3HC1, ZCCHC4, ZCCHC8, ZCRB1, ZDHHC14, ZDHHC15, ZDHHC18, ZDHHC23, ZDHHC7, ZER1, ZFAND2A, ZFHX4, ZFP1, ZFP92, ZFYVE26, ZFYVE27,
ZKSCAN4, ZMAT3, ZMAT5, ZNF143, ZNF174, ZNF18, ZNF182, ZNF184, ZNF185, ZNF2, ZNF202, ZNF23, ZNF235, ZNF25, ZNF250, ZNF26, ZNF268, ZNF276, ZNF277, ZNF283, ZNF335, ZNF34, ZNF346, ZNF35, ZNF365,
ZNF385A, ZNF385B, ZNF385D, ZNF395, ZNF423, ZNF428, ZNF438, ZNF45, ZNF451, ZNF467, ZNF48, ZNF512, ZNF514, ZNF518A, ZNF521, ZNF536, ZNF541, ZNF576, ZNF582, ZNF583, ZNF613, ZNF624, ZNF629, ZNF641, ZNF648,
ZNF655, ZNF671, ZNF674, ZNF684, ZNF687, ZNF697, ZNF7, ZNF711, ZNF740, ZNF76, ZNF777, ZNF787, ZNF79, ZNF81, ZNF830, ZNF831, ZNF839, ZNG1, ZNHIT6, ZRANB3, ZSCAN12, ZSCAN31, ZSWIM6, ZSWIM8, ZUP1,
ZW10, ZWILCH

Genes annotated directly: confidence 1, Array (4283):
A0A286ZHX0_PIG, A0A286ZS34_PIG, A0A287ATV8_PIG, A0A287AW63_PIG, A0A287AX26_PIG, A0A287B5Q2_PIG, A0A287B6P1_PIG, A0A5G2QBT0_PIG, A0A5G2QCF0_PIG, A0A5G2QDW9_PIG, A0A5G2QED1_PIG, A0A5G2QIM0_PIG, A0A5G2QK97_PIG, A0A5G2R0P8_PIG, A0A5G2R693_PIG, A0A5G2R6Z1_PIG, A0A5G2R9S5_PIG, A0A5G2RBJ3_PIG, A2M, AAGAB, AAK1, AAMP, AAR2, AARS1, AASDH,
AASDHPPT, AATF, ABCA5, ABCA9, ABCB1, ABCB10, ABCB8, ABCC1, ABCC10, ABCC5, ABCF1, ABCF2, ABCF3, ABHD12, ABHD13, ABHD2, ABHD3, ABHD5, ABHD6, ABI1, ABI2, ABITRAM, ABL1, ABR, ABRAXAS2,
ABTB3, ACAA2, ACACA, ACADSB, ACADVL, ACAT2, ACBD3, ACER3, ACIN1, ACKR3, ACO1, ACOT9, ACP1, ACP2, ACP5, ACSL1, ACSL3, ACSS1, ACSS3, ACTA1, ACTL6A, ACTR3B, ACTR8, ACVR1B, ACVR2A,
ACVR2B, ACY1, ADAM10, ADAM12, ADAM19, ADAM22, ADAM9, ADAMTS10, ADAMTS12, ADAMTS13, ADAMTS15, ADAMTS2, ADAMTS5, ADAMTS6, ADAMTS8, ADAMTSL1, ADAMTSL3, ADAR, ADCK5, ADCY1, ADCY5, ADCY6, ADCY9, ADCYAP1R1, ADD1,
ADD2, ADGB, ADGRA3, ADGRB2, ADGRD1, ADGRG1, ADGRL1, ADGRL3, ADGRL4, ADH5, ADIPOR2, ADK, ADNP2, ADO, ADORA2A, ADSL, AEBP1, AEBP2, AFDN, AFF2, AFG2A, AFTPH, AGA, AGAP1, AGAP2,
AGFG1, AGK, AGL, AGO1, AGO2, AGO4, AGPAT2, AGPAT3, AGPAT4, AGPAT5, AGTR1, AGTR2, AHCTF1, AHCY, AHCYL1, AHCYL2, AHI1, AHNAK, AHNAK2, AHR, AIF1, AIFM1, AIFM2, AIG1, AK4,
AKAP10, AKAP11, AKAP12, AKAP17B, AKAP9, AKIRIN1, AKR7A2, AKT1S1, AKT3, AKTIP, ALAS1, ALB, ALCAM, ALDH18A1, ALDH1L2, ALDH2, ALDH3A2, ALDH6A1, ALDH9A1, ALG13, ALG3, ALG5, ALG6, ALG8, ALKBH5,
ALKBH6, ALMS1, ALPK1, ALS2, AMD1, AMER1, AMFR, AMIGO2, AMZ2, ANAPC10, ANAPC13, ANAPC16, ANAPC2, ANAPC4, ANAPC5, ANAPC7, ANG, ANGEL1, ANGPTL2, ANK2, ANK3, ANKFY1, ANKH, ANKLE2, ANKMY2,
ANKRD10, ANKRD12, ANKRD13A, ANKRD13C, ANKRD16, ANKRD27, ANKRD28, ANKRD34C, ANKRD40, ANKRD44, ANKRD49, ANKRD50, ANKRD52, ANKRD6, ANO10, ANO4, ANOS1-2, ANP32A, ANPEP, ANXA1, ANXA4, ANXA7, ANXA8, AOPEP, AP1B1,
AP2A1, AP2B1, AP3S2, AP4E1, AP5S1, AP5Z1, APAF1, APBB2, APCDD1L, APEH, APEX2, APH1A, APLP1, APMAP, APOA1, APOA4, APOD, APPBP2, AQP3, AQP5, ARAF, AREL1, ARF5, ARF6, ARFGEF1,
ARFGEF2, ARFGEF3, ARFIP1, ARG2, ARGLU1, ARHGAP12, ARHGAP17, ARHGAP21, ARHGAP29, ARHGAP31, ARHGAP32, ARHGAP42, ARHGAP6, ARHGEF12, ARHGEF17, ARHGEF2, ARHGEF25, ARHGEF26, ARHGEF3, ARHGEF6, ARID1A, ARID1B, ARID4B, ARID5B, ARIH2,
ARL1, ARL10, ARL2, ARL2BP, ARL6, ARL8B, ARMC1, ARMC9, ARMCX2, ARMCX3, ARMH3, ARPC1A, ARPC1B, ARPC5L, ARPIN, ARRB1, ARSA, ARSJ, ARSL, ART4, ASAH1, ASAP2, ASAP3, ASB1, ASB3,
ASB6, ASB7, ASCC1, ASCC2, ASCC3, ASF1A, ASF1B, ASH1L, ASH2L, ASIC1, ASPA, ASPDH, ASPH, ASPN, ASPNAT, ASXL1, ASXL2, ATAD1, ATAD2, ATAD2B, ATE1, ATF2, ATF7, ATG13, ATG2B,
ATG3, ATG5, ATG7, ATG9A, ATIC, ATL2, ATL3, ATOSA, ATP11C, ATP1A4, ATP1B3, ATP23, ATP2A3, ATP2B3, ATP2C1, ATP5F1E, ATP5MC3, ATP5MF, ATP5PB, ATP5PO, ATP6AP2, ATP6V0A2, ATP6V0C, ATP6V0D1, ATP6V1A,
ATP6V1B1, ATP6V1B2, ATP6V1C1, ATP6V1E1, ATP6V1G2, ATP7A, ATP8A1, ATP8B1, ATP8B2, ATP9A, ATP9B, ATRAID, ATRN, ATRNL1, ATXN1L, ATXN7, AUH, AUP1, AURKA, AURKB, AUTS2, AVEN, AZI2, B3GALNT2, B3GLCT,
B4GALNT1, B4GALT5, B4GAT1, BABAM1, BABAM2, BACE1, BACE2, BACH1, BAG3, BAG5, BAIAP2, BAIAP2L1, BAIAP2L2, BANP, BARD1, BASP1, BAZ1A, BAZ2A, BBC3, BBLN, BBS4, BCAP31, BCAS1, BCAS3, BCAT1,
BCAT2, BCKDK, BCL11B, BCL2L1, BCL2L11, BCL2L13, BCL9, BCL9L, BCLAF3, BCR, BDH2, BDP1, BECN1, BEX3, BFAR, BHLHE40, BHLHE41, BICC1, BICRAL, BIN1, BLNK, BLTP1, BLTP3A, BLZF1, BMP1,
BMP2K, BMP4, BMP7, BMS1, BNIP1, BNIP2, BNIP3, BOC, BOD1, BOD1L1, BPNT1, BRCA1, BRD10, BRD3, BRD4, BRD7, BRI3BP, BRICD5, BRIX1, BRK1, BROX, BRPF1, BSCL2, BSDC1, BTAF1,
BTBD1, BTBD3, BTBD9, BTG1, BTG3, BTRC, BUB1B, BUD13, BYSL, BZW2, C11orf52, C12orf29, C12orf4, C14H12orf43, C18orf25, C19orf54, C1orf112, C1orf198, C1orf21, C1QA, C1QB, C1QL4, C1QTNF1, C1QTNF2, C1QTNF7,
C20orf194, C20orf27, C2CD5, C5H22orf23, C5orf24, C6orf89, C7orf25, C8orf37, C8orf82, C9orf72, CA11, CA13, CAB39, CAB39L, CABCOCO1, CABIN1, CABLES1, CACNA1G, CACNA2D1, CACNB2, CACNG4, CACNG8, CADM1, CALCOCO1, CALCOCO2,
CALCRL, CAMK1, CAMK2D, CAMK2G, CAMK2N1, CAMKK2, CAMSAP1, CAMTA2, CAND1, CAPN15, CAPN5, CAPN6, CAPN7, CAPZA1, CAPZA2, CARF, CARM1, CARMIL1, CARNMT1, CASC3, CASD1, CASK, CASP3, CASP8AP2, CASTOR1,
CASZ1, CAV2, CAVIN2, CBL, CBR4, CBX5, CC2D2A, CCDC127, CCDC14, CCDC149, CCDC170, CCDC186, CCDC190, CCDC39, CCDC43, CCDC47, CCDC50, CCDC60, CCDC69, CCDC71L, CCDC82, CCDC88A, CCDC88C, CCDC90B, CCDC93,
CCDC97, CCHCR1, CCL21, CCL5, CCN2, CCNA1, CCNB2, CCNC, CCNDBP1, CCNG2, CCNH, CCNK, CCNL2, CCNT1, CCPG1, CCRL2, CCT2, CCT5, CCT6A, CCT7, CCT8, CD1D, CD2, CD248, CD276,
CD2AP, CD302, CD34, CD3D, CD4, CD58, CD59, CD63, CD79A, CD83, CD84, CD86, CD99L2, CDAN1, CDC20, CDC25A, CDC25B, CDC26, CDC42BPA, CDC42SE1, CDC5L, CDC7, CDCA7L, CDCP1, CDH11,
CDH13, CDH2, CDH6, CDIP1, CDK10, CDK12, CDK13, CDK14, CDK16, CDK18, CDK19, CDK20, CDK2AP1, CDK5RAP2, CDK5RAP3, CDK6, CDK7, CDK8, CDK9, CDKAL1, CDKL5, CDKN1B, CDKN2A, CDKN2AIP, CDKN2B,
CDKN2C, CDON, CDS2, CDYL, CEBPD, CEBPG, CEBPZ, CELF2, CELSR1, CENATAC, CENPA, CENPC, CENPE, CENPF, CENPI, CENPK, CENPM, CENPV, CENPW, CEP164, CEP192, CEP295, CEP350, CEP41, CEP43,
CEP68, CEP85, CEP89, CEP95, CEP97, CERS2, CERS5, CES1, CFAP144, CFAP58, CFAP65, CFAP70, CFAP97, CFH, CFI, CFL2, CGRRF1, CH25H, CHCHD2, CHCHD3, CHD1L, CHD2, CHD4, CHD6, CHD8,
CHEK1, CHGA, CHI3L1, CHIC1, CHIC2, CHM, CHMP2A, CHMP3, CHMP4B, CHMP5, CHN2, CHORDC1, CHPF2, CHPT1, CHRNA3, CHST10, CHST11, CHST2, CHST3, CHST9, CHSY1, CHUK, CHURC1, CIAO2B, CIAPIN1,
CIB2, CIBAR1, CIC, CILK1, CINP, CITED1, CIZ1, CKAP2, CLASP2, CLCC1, CLCN3, CLDN1, CLDN11, CLDN3, CLDN4, CLDN5, CLEC14A, CLEC16A, CLEC3B, CLIC5, CLIP1, CLIP3, CLK1, CLK2, CLMN,
CLN6, CLNS1A, CLPB, CLPTM1, CLPX, CLSTN1, CLUH, CMAS, CMIP, CMTM6, CMTR1, CNDP2, CNIH1, CNKSR2, CNNM2, CNOT11, CNOT2, CNOT3, CNOT4, CNOT6L, CNOT7, CNOT9, CNPPD1, CNRIP1, CNTF,
CNTFR, CNTLN, CNTN4, COBLL1, COG1, COG4, COG5, COG6, COG7, COG8, COL11A2, COL15A1, COL18A1, COL21A1, COL22A1, COL2A1, COL4A1, COL4A2, COL4A5, COL4A6, COL8A1, COMMD1, COMT, COPB2, COPG2,
COPS2, COPS4, COPS5, COPS8, COQ10B, COQ2, COQ4, COQ5, COQ6, COQ9, CORO1C, CORO2B, CORO6, COX15, COX4I1, COX5A, COX5B, COX6B1, COX7A1, COX7A2, COX7C, CPD, CPEB2, CPEB3, CPEB4,
CPED1, CPLANE1, CPLX1, CPPED1, CPSF4, CPSF6, CPT1B, CPXM1, CPXM2, CRABP2, CRACD, CRAMP1, CRAT, CRB2, CRBN, CREB1, CREB3, CREB5, CREBBP, CREBRF, CREBZF, CREG1, CREM, CRHR1, CRIM1,
CRISPLD2, CRKL, CRLF3, CROT, CRYAB, CRYBB3, CRYL1, CRYM, CRYZ, CRYZL1, CSDC2, CSF2RB, CSF3R, CSGALNACT2, CSNK1G1, CSPG4, CSPP1, CSRNP3, CST3, CSTF1, CSTF2T, CSTF3, CTDNEP1, CTDSP2, CTIF,
CTNNBL1, CTNS, CTPS2, CTRC, CTSA, CTSB, CTSC, CTSO, CTSV, CTSZ, CTTNBP2NL, CUEDC2, CUL2, CUL7, CUX1, CUX2, CWC22, CWC25, CWF19L1, CWF19L2, CXADR, CXCL16, CXXC1, CYB561, CYB5A,
CYBB, CYC1, CYFIP2, CYGB, CYP27A1, CYP2A19, CYP2D6, CYP2U1, CYP4V2, CYP51A1, CYP7B1, CYSRT1, CYTH1, CYTH2, CYTH4, CZIB, DAAM1, DAAM2, DAB1, DAB2IP, DACH1, DACT1, DACT2, DAG1, DAGLA,
DARS1, DAZAP1, DBT, DCAF1, DCAF12, DCAF17, DCAF6, DCAF8, DCHS1, DCP1A, DCP1B, DCT, DCTN1, DCTN2, DCTN5, DCTPP1, DCUN1D3, DCUN1D4, DCUN1D5, DDAH1, DDHD1, DDHD2, DDIT4L, DDX1, DDX10,
DDX18, DDX20, DDX21, DDX28, DDX3X, DDX42, DDX47, DDX50, DDX52, DDX54, DECR1, DECR2, DEF8, DELE1, DENND10, DENND1A, DENND1B, DENND2D, DENND4A, DENND4C, DENND5A, DENND6A, DENR, DEPDC5, DERL1,
DERL3, DESI1, DESI2, DET1, DGCR2, DGCR8, DGKA, DGKD, DGKH, DGKQ, DHDDS, DHFR, DHRS3, DHRS7, DHTKD1, DHX15, DHX16, DHX32, DHX35, DHX37, DHX57, DIABLO, DIAPH3, DICER1, DIO2,
DIPK1A, DIPK1B, DISP1, DIXDC1, DLAT, DLC1, DLD, DLG1, DLGAP4, DLK2, DLL1, DLST, DMPK, DMTF1, DMXL2, DNAAF2, DNAH10, DNAH12, DNAH9, DNAI3, DNAJA2, DNAJA4, DNAJB11, DNAJB2, DNAJB3,
DNAJB4, DNAJB5, DNAJB9, DNAJC1, DNAJC13, DNAJC14, DNAJC15, DNAJC7, DNALI1, DNASE1L1, DNM1, DNM3, DNMBP, DNMT3B, DNTTIP2, DOC2A, DOCK1, DOCK7, DOCK8, DOCK9, DOK1, DONSON, DOP1A, DPAGT1, DPCD,
DPEP2, DPF2, DPH5, DPP4, DPP6, DPP7, DPP8, DPP9, DPT, DPY19L3, DPYD, DR1, DRAM2, DRG1, DSG2, DSP, DST, DTD1, DTL, DTNB, DTWD1, DUSP1, DUSP11, DUSP12, DUSP16,
DUSP18, DUSP5, DVL1, DXO, DYNC1I2, DYNC1LI1, DYNC2H1, DYNLL2, DYNLT3, DYRK2, DYRK3, DZANK1, DZIP1, E2F4, EAPP, EBAG9, EBF1, EBF3, EBNA1BP2, EBP, ECD, ECE1, ECH1, ECHDC1, ECHDC2,
ECHS1, ECI2, ECM1, EDA, EDC3, EDC4, EDEM3, EDF1, EDNRA, EDRF1, EEF1AKMT3, EEF1D, EEF2, EEFSEC, EFCAB14, EFCAB7, EFEMP1, EFHD1, EFL1, EFNA1, EFNA5, EFNB2, EFS, EFTUD2, EGFL8,
EGFR, EGLN3, EHBP1, EHD1, EHD4, EHF, EHHADH, EHMT2, EID1, EIF1, EIF1AD, EIF2AK2, EIF2B1, EIF2B5, EIF2S1, EIF3A, EIF3D, EIF3E, EIF3I, EIF4A3, EIF4EBP1, EIF5B, ELF1, ELF2, ELF3,
ELF4, ELL, ELMO2, ELN, ELOA, ELOB, ELP1, ELP2, ELP3, EMC1, EMC10, EMC2, EMCN, EMG1, EMILIN2, EML4, EMSY, EN2, ENDOD1, ENG, ENHO, ENO1, ENPP2, ENPP4, ENSA,
ENTPD1, ENTPD4, ENTPD5, ENTPD6, ENTPD7, ENTREP3, EOGT, EP300, EP400, EPAS1, EPB41, EPB41L1, EPB41L2, EPB41L4B, EPC1, EPC2, EPDR1, EPHA5, EPHA7, EPHB2, EPHB3, EPHB4, EPHX1, EPHX2, EPS15,
EPS8, ERAL1, ERBB4, ERCC6L2, ERCC8, ERG, ERGIC1, ERGIC3, ERH, ERI3, ERLEC1, ERLIN2, ERMAP, ERO1A, ERP29, ESCO1, ESCO2-2, ESF1, ESS2, ESYT1, ESYT2, ETFA, ETFB, ETFDH, ETS1,
ETS2, EXO1, EXO5, EXOC5, EXOC6B, EXOC7, EXOSC10, EXOSC4, EXOSC6, EXOSC8, EXOSC9, EXPH5, EXT1, EXTL3, EYA1, EYA2, EYA3, EZR, F10, F1RHI4_PIG, F1RIK6_PIG, F1RJS7_PIG, F1RNZ2_PIG, F1RW79_PIG, F1RXG7_PIG,
F1RXJ8_PIG, F1S0K0_PIG, F1SCQ0_PIG, F1SDC8_PIG, F1SF13_PIG, F1STV2_PIG, F8, F8A1, FAABTP, FADS6, FAF1, FAH, FAM102A, FAM114A1, FAM114A2, FAM117A, FAM117B, FAM120A, FAM120B, FAM120C, FAM135A, FAM13A, FAM13C, FAM168A, FAM171B,
FAM174B, FAM185A, FAM199X, FAM204A, FAM20B, FAM234B, FAM3B, FAM3C, FAM53B, FAM76A, FAM81A, FAM8A1, FANK1, FAP, FAR1, FAR2, FARP1, FARSB, FASTKD4, FAXC, FBH1, FBLN5, FBRSL1, FBXL19, FBXL3,
FBXL4, FBXO11, FBXO17, FBXO28, FBXO3, FBXO30, FBXO33, FBXO42, FBXO5, FBXO6, FBXO8, FBXO9, FBXW11, FBXW4, FBXW5, FCER1G, FCF1, FCGR2B, FCHO2, FCHSD2, FCN1, FCN2, FDPS, FEN1, FEZ2,
FGD1, FGD4, FGD6, FGF2, FGF23, FGFR1, FGFR1OP2, FGL2, FH, FHDC1, FHL2, FHOD3, FICD, FILIP1, FIP1L1, FIS1, FITM2, FKBP14, FKBP15, FKBP4, FKBP7, FLNB, FLRT2, FLT1, FMNL2,
FMO1, FMR1, FNBP1L, FNDC3A, FOLR2, FOXJ1, FOXJ3, FOXN2, FOXN4, FOXP3, FOXP4, FOXQ1, FPGS, FRMD4A, FRMD4B, FRMD6, FRRS1, FRY, FSCN1, FSTL5, FTSJ1, FUCA1, FUCA2, FUNDC1, FUNDC2,
FURIN, FUT8, FXR1, FXYD2, FXYD7, FYRD1, FYTTD1, FZD3, FZD4, FZD5, FZD7, G2E3, GAB2, GABBR1, GADD45B, GAK, GAL3ST1, GALK1, GALK2, GALM, GALNS, GALNT1, GALNT10, GALNT11, GALNT2,
GALNT7, GALR3, GALT, GAMT, GAP43, GAPVD1, GAR1, GARRE1, GARS1, GART, GAS2L3, GAS6, GAS7, GATA2, GATA3, GATAD1, GATC, GBA1, GBA2, GBF1, GCLM, GCN1, GDAP1L1, GDAP2, GDF10,
GDF11, GEM, GEMIN5, GET1, GFAP, GFM1, GFRA1, GFRA2, GFUS, GGA1, GGA2, GGACT, GGCX, GGT7, GHITM, GHR, GHRHR, GHSR, GID8, GIGYF1, GINM1, GIT1, GIT2, GK, GK5,
GLB1L, GLCCI1, GLCE, GLI2, GLIPR1, GLIPR2, GLIS2, GLIS3, GLMN, GLO1, GLRX5, GLS, GLT8D2, GLUD1, GLUL, GLYCTK, GLYR1, GM2A, GMCL1, GMDS, GMNN, GMPPA, GMPR2, GNA14, GNAI1,
GNAI3, GNAZ, GNB2, GNB5, GNG10, GNG2, GNL1, GNL2, GNL3, GNL3L, GNPDA2, GNPTAB, GNPTG, GOLGA1, GOLGA3, GOLGA4, GOLIM4, GOLM1, GOLM2, GOLT1B, GOPC, GORAB, GORASP1, GORASP2, GOSR2,
GP1BB, GPAA1, GPAM, GPANK1, GPATCH2, GPATCH2L, GPBP1, GPBP1L1, GPC1, GPC3, GPC6, GPCPD1, GPD1, GPER1, GPHN, GPR107, GPR155, GPR173, GPR180, GPRASP3, GPRIN1, GPS2, GPX2, GPX4, GPX7,
GPX8, GRAMD1A, GRB2, GRIA3, GRIFIN, GRIPAP1, GRK3, GRN, GRSF1, GSG1L, GSK3A, GSPT1, GSR, GSTCD, GSTK1, GSTM3, GTF2A1, GTF2B, GTF2E2, GTF2IRD1, GTF3C3, GTF3C4, GTF3C5, GTF3C6, GTPBP1,
GTPBP10, GTPBP4, GUCA2B, GUCD1, GUCY1A1, GULP1, GXYLT2, GYPC, GYS1, GZMB, H2AC12, H2AC20, H2AW, HABP4, HACE1, HADHA, HADHB, HAMP, HAND2, HAUS6, HBB, HBS1L, HCCS, HCFC1R1, HCFC2,
HCN3, HDAC2, HDAC4, HDAC5, HDAC6, HDAC7, HDAC9, HDDC3, HDGF, HDHD2, HEATR1, HEATR5A, HEATR5B, HEBP1, HELB, HELLS, HELZ, HERC1, HERC2, HERC4, HES7, HEXA, HEXD, HEXIM1, HEYL,
HGF, HGSNAT, HHAT, HHEX, HIBADH, HIC2, HIF1AN, HIGD2A, HINT1, HIP1, HIP1R, HIPK4, HIRA, HIVEP2, HLCS, HLTF, HM13, HMBS, HMG20A, HMGB1, HMGXB4, HNF1B, HNF4A, HNRNPAB, HNRNPD,
HNRNPH3, HOMER2, HOPX, HOXA13, HOXB3, HOXB4, HP, HP1BP3, HPS3, HPSE, HPSE2, HR, HRH4, HS2ST1, HS6ST1, HS6ST2, HSD11B1L, HSD17B10, HSD17B12, HSDL1, HSDL2, HSF2, HSF2BP, HSF4, HSPA12A,
HSPA13, HSPA14, HSPE1, HSPH1, HTRA3, HUS1, HVCN1, HYCC1, HYCC2, HYI, HYOU1, I3L9Z6_PIG, I3LAX9_PIG, I3LKY7_PIG, I3LLG5_PIG, I3LM43_PIG, IAH1, IARS1, IARS2, IBTK, ICA1L, ICE1, ICE2, ICMT, ID2,
ID4, IDH3A, IDH3B, IDH3G, IER3IP1, IFI30, IFI44, IFNGR1, IFRD1, IFT122, IFT172, IFT22, IFT43, IFT46, IFT52, IFT57, IFT88, IGF2BP2, IGF2R, IGFBP4, IGFBP6, IGSF1, IGSF3, IKBIP, IKBKE,
IKZF2, IKZF3, IKZF4, IKZF5, IL13RA1, IL17B, IL17D, IL17F, IL17RA, IL17RD, IL1R1, ILDR1, ILDR2, IMMT, IMP4, ING2, ING3, ING4, INHA, INHBA, INIP, INO80, INO80D, INPP4A, INPP4B,
INPP5A, INPP5B, INPP5F, INPPL1, INSIG1, INTS1, INTS12, INTS14, INTS3, INTS4, INTS6, INTS6L, INTS7, INTS8, INTS9, INVS, IP6K1, IPO11, IPO13, IPO8, IPO9, IQCE, IQSEC1, IRAK1, IRAK3,
IRAK4, IREB2, IRF2, IRF3, IRS1, ISG12(A), ISG15, ISLR, ITGA10, ITGA2, ITGA3, ITGA5, ITGA6, ITGA9, ITGAV, ITGB1, ITGB1BP1, ITIH5, ITPK1, ITPR2, ITPRIP, ITSN1, ITSN2, IVD, IVNS1ABP,
JADE2, JADE3, JAG1, JAM2, JAM3, JMJD8, JMY, JPH2, JPH4, JPT1, JPT2, JTB, K7GNK3_PIG, K7GSB8_PIG, KALRN, KANK1, KANK4, KANSL1, KANSL2, KANSL3, KAT14, KAT2A, KAT6A, KAT6B, KAT7,
KATNA1, KATNAL1, KATNIP, KBTBD7, KCMF1, KCNC2, KCNE4, KCNE5, KCNG1, KCNIP2, KCNJ2, KCNK1, KCNN3, KCNN4, KCNQ4, KCNQ5, KCTD1, KCTD10, KCTD12, KCTD2, KCTD20, KCTD3, KCTD5, KCTD9, KDELR1,
KDELR3, KDM1A, KDM2A, KDM4A, KDM5A, KDM5B, KDM5C, KDM6A, KDR, KHDC4, KIAA0930, KIAA1549, KIAA1671, KIF11, KIF13B, KIF15, KIF16B, KIF1B, KIF21B, KIF23, KIF24, KIF27, KIF7, KIFAP3, KIT,
KITLG, KIZ, KLF12, KLF13, KLF3, KLF4, KLF5, KLF7, KLF8, KLHDC10, KLHDC2, KLHDC3, KLHL13, KLHL18, KLHL2, KLHL20, KLHL22, KLHL24, KLHL28, KLHL42, KLHL9, KMO, KMT2C, KMT2D, KMT5A,
KPNA3, KRAS, KREMEN1, KRT18, KRTCAP3, KTI12, KTN1, KYAT3, LAMB2, LAMC3, LAMTOR1, LAMTOR3, LAMTOR4, LAMTOR5, LARP4, LARP4B, LAS1L, LATS1, LBP, LCAT, LCN2, LCORL, LDAH, LDB1, LDB2,
LDB3, LDLRAP1, LEF1, LEMD3, LEO1, LEPROT, LGALS1, LGALS3, LGALS7, LGALS8, LHB-2, LHFPL1, LHFPL4, LHPP, LIAS, LIFR, LIG3, LIMCH1, LIMD1, LIMK2, LIMS1, LIMS2, LIN54, LIN7C, LINGO1,
LIPA, LMBR1, LMBRD2, LMF1, LMF2, LMNA, LMNB2, LMO3, LMO4-2, LMO7, LOC100153205, LOC100153468, LOC100154128, LOC100154179, LOC100155138, LOC100155572, LOC100156664, LOC100157018, LOC100510975, LOC100511937, LOC100512195, LOC100513346, LOC100514282, LOC100514909, LOC100515348,
LOC100515534, LOC100515643, LOC100518170, LOC100520329, LOC100521688, LOC100521877, LOC100522225, LOC100522569, LOC100522887, LOC100523244, LOC100524016, LOC100524144, LOC100524431, LOC100524855, LOC100525350, LOC100620521, LOC100622590, LOC100622780, LOC100623255, LOC100624086, LOC100624149, LOC100624152, LOC100624329, LOC100626318, LOC100736566,
LOC100736569, LOC100737265, LOC100738642, LOC102158693, LOC102159861, LOC102161654, LOC102162486, LOC102164547, LOC102165849, LOC102166678, LOC102167001, LOC106504189, LOC106506400, LOC110255204, LOC110255326, LOC110257159, LOC110257935, LOC110258620, LOC110258642, LOC110259080, LOC110259162, LONP2, LOX, LPAR1, LPAR4,
LPGAT1, LPIN3, LRATD2, LRCH1, LRCH2, LRCH3, LRCH4, LRFN5, LRIG1, LRIG2, LRIG3, LRP10, LRPAP1, LRPPRC, LRR1, LRRC20, LRRC27, LRRC40, LRRC41, LRRC45, LRRC47, LRRC57, LRRC58, LRRC8A, LRRFIP1,
LRRIQ4, LRRK1, LRRK2, LRRN4, LRRTM4, LSAMP, LSG1, LSM1, LSM14A, LSM2, LSM3, LSM6, LSMEM2, LTA, LTBP1, LTBP2, LTN1, LUC7L, LUC7L3, LXN, LYAR, LYPLA1, LYST, LYZL6, LZIC,
LZTFL1, LZTR1, LZTS1, LZTS2, M6PR, MACROH2A2, MAD2L1, MAD2L1BP, MADCAM1, MADD, MAGI2, MAGI3, MAGT1, MAK16, MALT1, MAML2, MAML3, MAN1A1, MANBAL, MANEA, MANF, MAP1LC3B, MAP2, MAP2K4, MAP3K1,
MAP3K12, MAP3K2, MAP3K20, MAP3K3, MAP3K7, MAP3K9, MAP4K4, MAP7D1, MAPK10, MAPK14, MAPK4, MAPK6, MAPK8, MAPKAPK2, MAPKAPK3, MAPKAPK5, MAPKBP1, MARCHF5, MARCHF6, MARCKS, MARF1, MARK4, MARVELD3, MAST4, MASTL,
MATN1, MATN2, MATN4, MAVS, MAZ, MBD2, MBD5, MBIP, MBNL2, MBNL3, MBOAT2, MBOAT7, MBTD1, MBTPS1, MBTPS2, MCAM, MCAT, MCCD1, MCFD2, MCM3, MCM3AP, MCM4, MCM8, MCMBP, MCOLN2,
MCU, MCUR1, MDC1, MDK, MDM2, MDM4, MDN1, MECOM, MECP2, MED1, MED12, MED14, MED15, MED17, MED23, MED24, MED7, MED9, MEF2D, MEGF6, MEGF9, MEIS2, MEMO1, MESP2, MET,
METAP1, METTL16, METTL24, METTL25, METTL3, METTL4, METTL6, METTL9, MEX3A, MFAP2, MFAP3, MFGE8, MFNG, MFSD11, MFSD6, MGAM2, MGAT5, MGMT, MGP, MGRN1, MIA3, MICAL2, MICAL3, MICU1, MIEF1,
MIEN1, MIER3, MIF, MIF4GD, MIGA1, MIMS2, MINDY1, MINK1, MINPP1, MIOS, MIR105-1, MIR107, MIR1224, MIR130B, MIR133B, MIR1343, MIR149, MIR181A-1, MIR182, MIR185, MIR192, MIR195, MIR210, MIR212, MIR214,
MIR23A, MIR23B, MIR2411, MIR320, MIR324, MIR326, MIR338, MIR342, MIR370, MIR383, MIR503, MIR574, MIR7-2, MIR874, MIS18BP1, MITF, MKKS, MKNK1, MLH1, MLLT10, MLLT3, MLXIP, MME, MMP14, MMP15,
MMP16, MMP23, MMS19, MMS22L, MMUT, MNAT1, MOB1B, MOK, MON2, MORC2, MORN4, MOSPD1, MOSPD2, MOSPD3, MOXD1, MPDU1, MPDZ, MPHOSPH9, MPPE1, MPPED2, MRAP2, MRAS, MRC2, MRE11, MROH1,
MRPL1, MRPL13, MRPL14, MRPL18, MRPL20, MRPL3, MRPL38, MRPL39, MRPL45, MRPL47, MRPL48, MRPL49, MRPL50, MRPL52, MRPL53, MRPS15, MRPS2, MRPS22, MRPS24, MRPS26, MRPS35, MRPS6, MRRF, MRTFA, MRTFB,
MSANTD2, MSH4, MSI2, MSL1, MSL2, MST1R, MTA3, MTARC2, MTCH1, MTF1, MTF2, MTFR1, MTFR1L, MTHFD1, MTHFD1L, MTHFD2, MTHFD2L, MTHFR, MTHFSD, MTIF2, MTMR1, MTMR11, MTMR2, MTMR3, MTMR7,
MTMR9, MTO1, MTPAP, MTR, MTREX, MTSS1, MTSS2, MTUS1, MUC1, MUC4, MX1, MXD1, MXD4, MXI1, MYBBP1A, MYBL1, MYBL2, MYC, MYCBP2, MYD88, MYEF2, MYH1, MYNN, MYO10, MYO1B,
MYO1E, MYO5A, MYO6, MYO9A, MYSM1, N4BP1, N4BP2, NAA10, NAA15, NAA35, NAA50, NAA60, NAAA, NAALADL2, NAB2, NABP1, NABP2, NACC1, NAGK, NAMPT, NANOG, NAPA, NAPG, NARS2, NASP,
NAV3, NAXE, NBEAL1, NBEAL2, NBL1, NBN, NCAPD2, NCAPD3, NCAPG, NCAPG2, NCAPH, NCBP1, NCBP2, NCBP3, NCCRP1, NCEH1, NCK1, NCKAP5L, NCL, NCOA2, NCOA3, NCOA4, NCOA5, NCOA7, NCOR2,
NCS1, NCSTN, ND6, NDEL1, NDFIP1, NDFIP2, NDRG1, NDST2, NDUFA12, NDUFA9, NDUFAB1, NDUFAF1, NDUFB2, NDUFB9, NDUFS1, NDUFS2, NDUFS6, NDUFS7, NDUFV3, NECTIN3, NEDD1, NEDD4L, NEGR1, NEIL3, NEK1,
NEK4, NEK5, NEK7, NEK9, NELFE, NEMF, NES, NEXN, NFASC, NFIL3, NFKB1, NFKBIL1, NFKBIZ, NFS1, NFX1, NFXL1, NFYB, NFYC, NGEF, NGFR, NGLY1, NHEJ1, NHERF1, NHERF2, NHLRC2,
NHS, NHSL1, NHSL2, NIBAN2, NID2, NIF3L1, NIFK, NIN, NIPAL1, NIPAL4, NIPBL, NIPSNAP1, NIPSNAP3A, NIT1, NKAPD1, NKD1, NLK, NLN, NLRP12, NMD3, NME1, NME4, NME7, NMNAT2, NMT1,
NNAT, NNT, NOC3L, NOL11, NOL12, NOL3, NOL4L, NOLC1, NOM1, NONO, NOP10, NOP53, NOTCH4, NOVA1, NOVA2, NPAS2, NPC2, NPEPL1, NPEPPS, NPPC, NPR1, NPR2, NPTX1, NPY1R, NQO2,
NR1D2, NR1I2, NR2C1, NR2C2, NR2F1, NR4A1, NR4A3, NRARP, NRBF2, NRBP1, NRDC, NREP, NRF1, NRIP1, NRM, NRP1, NRROS, NRSN2, NRXN2, NSD2, NSDHL, NSF, NSFL1C, NSL1, NSUN2,
NT5C2, NT5DC1, NTAN1, NTAQ1, NTN1, NTNG1, NUAK1, NUBP1, NUCB1, NUDC, NUDCD1, NUDT21, NUF2, NUMA1, NUP107, NUP133, NUP153, NUP155, NUP188, NUP205, NUP210, NUP214, NUP42, NUP50, NUP54,
NUP62, NUP85, NUP98, NUS1, NUTF2, NXF1, NXT2, OAF, OAS2, OAT, OBI1, OBSL1, OCRL, ODF2L, ODR4, OFD1, OGDH, OGFOD1, OGFOD2, OGFRL1, OGT, OIP5, OLFM1, OLFML2A, OLFML2B,
OLFML3, OPHN1, OPTN, OR13G1, OR51E1, ORAI3, ORC3, ORC4, ORC5, ORMDL1, ORMDL2, ORMDL3, OSBPL1A, OSBPL3, OSBPL6, OSCAR, OSMR, OSR2, OSTC, OSTF1, OSTM1, OTUD4, OTULINL, OXCT1, OXR1
